# small ischium

Organism: Mus musculus
Source: Mouse Genome Informatics, Mammalian Phenotype annotations of single-gene genotypes

reduced size of the lowest of the three major bones that constitute each half of the pelvis, distinct at birth but later becoming fused with the ilium and pubis

Genes whose perturbation gives this phenotype (3):
- Gsc (goosecoid homeobox): Gsc<tm1Pgr>/Gsc<tm1Pgr> PMID:9533949
- Pitx1 (paired-like homeodomain transcription factor 1): Pitx1<tm1Jdr>/Pitx1<tm1Jdr> PMID:10101115
- Tent5a (terminal nucleotidyltransferase 5A): Tent5a<m1Mhda>/Tent5a<m1Mhda> PMID:26803617

Further genes annotated to more specific terms (2):
Runx2 srn

Identifier: MP:0004689
Parent terms: is a abnormal ischium morphology
Child terms with annotated genes: ischium hypoplasia (2)
